microRNA set: negative regulation of bone development
Species: Homo sapiens
Database: miEAA, miRPathDB GO Biological process mature

microRNAs (1):
hsa-miR-203a-3p
